# HEKTE

Organism: Homo sapiens
Source: Harmonizome dataset CCLE Cell Line Gene CNV Profiles
Set type: cell line
Association: gene-cell line associations by copy number variation of gene across cell lines
Measurement: copy number variation by microarray

cell line derived from kidney (Cancer Cell Line Encyclopedia)

High copy number (8):
- IQGAP2 (IQ motif containing GTPase activating protein 2)
- AMDHD1 (amidohydrolase domain containing 1)
- GUCY1A1 (guanylate cyclase 1 soluble subunit alpha 1)
- RAB3C (RAB3C, member RAS oncogene family)
- FAM238C (family with sequence similarity 238 member C)
- HAL (histidine ammonia-lyase)
- LTA4H (leukotriene A4 hydrolase)
- EPHA3 (EPH receptor A3)

Low copy number (53):
- FOSL2 (FOS like 2, AP-1 transcription factor subunit)
- CCDC38 (coiled-coil domain containing 38)
- SYBU (syntabulin)
- OSBP2 (oxysterol binding protein 2)
- TEC (tec protein tyrosine kinase)
- ZNF83 (zinc finger protein 83)
- TXK (TXK tyrosine kinase)
- CLEC4M (C-type lectin domain family 4 member M)
- CD226 (CD226 molecule)
- FGF10 (fibroblast growth factor 10)
- NCK2 (NCK adaptor protein 2)
- ADGRG7 (adhesion G protein-coupled receptor G7)
- TTC27 (tetratricopeptide repeat domain 27)
- S100A9 (S100 calcium binding protein A9)
- LRP2 (LDL receptor related protein 2)
- LMO7 (LIM domain 7)
- AHCYL2 (adenosylhomocysteinase like 2)
- SFMBT1 (Scm like with four mbt domains 1)
- STK24 (serine/threonine kinase 24)
- WNT5B (Wnt family member 5B)
- RIMBP2 (RIMS binding protein 2)
- MGAT5 (alpha-1,6-mannosylglycoprotein 6-beta-N-acetylglucosaminyltransferase)
- GLIS1 (GLIS family zinc finger 1)
- LINC00701 (long independently transcribed non-coding RNA 701)
- TBC1D16 (TBC1 domain family member 16)
- PPA2 (inorganic pyrophosphatase 2)
- CFAP418-AS1 (CFAP418 antisense RNA 1)
- HDAC4 (histone deacetylase 4)
- OXR1 (oxidation resistance 1)
- IMPA2 (inositol monophosphatase 2)
- LINC01387 (long independently transcribed non-coding RNA 1387)
- SLIT3 (slit guidance ligand 3)
- TMEM132D (transmembrane protein 132D)
- MGST2 (microsomal glutathione S-transferase 2)
- NALCN (sodium leak channel, non-selective)
- RBFOX3 (RNA binding fox-1 homolog 3)
- KIF1A (kinesin family member 1A)
- COL4A2 (collagen type IV alpha 2 chain)
- SMARCB1 (SWI/SNF related BAF chromatin remodeling complex subunit B1)
- KDM4C (lysine demethylase 4C)
- ZNF185 (zinc finger protein 185 with LIM domain)
- CCBE1 (collagen and calcium binding EGF domains 1)
- SGMS1 (sphingomyelin synthase 1)
- SNORD96A (small nucleolar RNA, C/D box 96A)
- NBPF4 (NBPF member 4)
- GBE1 (1,4-alpha-glucan branching enzyme 1)
- ZNF737 (zinc finger protein 737)
- ANKS1B (ankyrin repeat and sterile alpha motif domain containing 1B)
- SYTL5 (synaptotagmin like 5)
- SNORD95 (small nucleolar RNA, C/D box 95)
- KCNIP4 (potassium voltage-gated channel interacting protein 4)
- EYA1 (EYA transcriptional coactivator and phosphatase 1)
- RACK1 (receptor for activated C kinase 1)
